microRNA set: Dtna
Species: Mus musculus
Database: miEAA, NPInter mature

microRNAs (26):
mmu-miR-15a-3p, mmu-miR-15b-3p, mmu-miR-16-1-3p, mmu-miR-1907, mmu-miR-194-5p, mmu-miR-195a-5p, mmu-miR-212-3p, mmu-miR-216b-5p, mmu-miR-218-1-3p, mmu-miR-21a-3p, mmu-miR-294-3p, mmu-miR-322-3p, mmu-miR-329-3p, mmu-miR-344d-3p, mmu-miR-344e-3p, mmu-miR-34b-3p, mmu-miR-34c-3p, mmu-miR-362-3p, mmu-miR-410-3p, mmu-miR-421-3p, mmu-miR-497a-5p, mmu-miR-505-3p, mmu-miR-665-3p, mmu-miR-694, mmu-miR-704,
mmu-miR-883b-3p
